Organism: Rattus norvegicus
Source: Alliance of Genome Resources disease annotations
Evidence codes: IEA electronic annotation

Associated genes (1):
- Ofd1 (Ofd1 centriole and centriolar satellite protein): implicated via orthology, IEA based on OFD1 (Hsa)

Disease: Simpson-Golabi-Behmel syndrome type 2
A syndrome that has material basis in mutation in the OFD1 gene on chromosome Xp22 and is characterized by developmental delay, macrocephaly, and respiratory problems.
Identifier: DOID:0080342
Synonyms: SGBS2
Parent terms: is a X-linked recessive disease; is a syndrome; is a Multiple Abnormalities
